# SAG (S-antigen visual arrestin)

Organism: Homo sapiens
Source: TransmiR v3, ChIP-seq

Level 2: binding at a promoter supported by high-throughput data (2):
hsa-mir-4461, hsa-mir-4485
